Organism: Rattus norvegicus
Source: Rat Genome Database disease ontology annotations
Evidence codes: ISO sequence orthology

Genes annotated directly (1):
- Tnfrsf11a (TNF receptor superfamily member 11A): ISO from CTD; ISO from OMIM; ISO from ClinVar PMID:17576681

Disease: autosomal recessive osteopetrosis 7
An osteopetrosis characterized by autosomal recessive inheritance that has material basis in homozygous or compound heterozygous mutation in the TNFRSF11A gene on chromosome 18q21.
Identifier: DOID:0110946
Synonyms: autosomal recessive osteoclast-poor osteopetrosis with hypogammaglobulinemia; autosomal recessive osteopetrosis type 7; OPTB7; osteoclast-poor osteopetrosis with hypogammaglobulinemia; osteopetrosis-hypogammaglobulinemia syndrome
Parent terms: is a autosomal recessive disease; is a osteopetrosis; is a agammaglobulinemia
